Phenotype: viable vegetative cell population (part 11 of 16)
Species: Schizosaccharomyces pombe
Database: PomBase single-locus phenotype annotations
Description: A cell population phenotype in which cells in the population are viable in the vegetative growth phase of the life cycle.
Identifier: FYPO:0002060
Synonyms: viable cell population during vegetative growth
Parent terms: is a viable cell population
Child terms with annotated genes: slow vegetative cell population growth (453); decreased vegetative cell population growth (2666); normal vegetative cell population growth (1243); normal vegetative cell population growth rate (105)
Further genes annotated only to more specific terms: 364

Genes whose perturbation gives this phenotype, continued:
- trm140: trm140delta (deletion, microscopy) PMID:20473289; trm140delta (deletion, microscopy) PMID:23697806
- rad9: rad9delta (deletion, microscopy) PMID:20473289; rad9delta (deletion, microscopy) PMID:23697806; rad9delta (deletion, cell growth assay) PMID:1588907
- rng9: rng9delta (deletion, microscopy) PMID:20473289; rng9delta (deletion, microscopy) PMID:23697806
- ada2: ada2delta (deletion, microscopy) PMID:20473289; ada2delta (deletion, microscopy) PMID:23697806; ada2delta (deletion, cell growth assay) PMID:21642955
- lap2: lap2delta (deletion, microscopy) PMID:20473289; lap2delta (deletion, microscopy) PMID:23697806
- srs2: srs2delta (deletion, microscopy) PMID:20473289; srs2delta (deletion, microscopy) PMID:23697806
- SPOM_SPAC1F8.08: SPAC1F8.08delta (deletion, microscopy) PMID:20473289; SPAC1F8.08delta (deletion, microscopy) PMID:23697806
- abo1: abo1delta (deletion, microscopy) PMID:20473289; abo1delta (deletion, microscopy) PMID:23697806
- loc1: loc1delta (deletion, microscopy) PMID:20473289; loc1delta (deletion, microscopy) PMID:23697806
- SPOM_SPAC17A2.07C: SPAC17A2.07cdelta (deletion, microscopy) PMID:20473289; SPAC17A2.07cdelta (deletion, microscopy) PMID:23697806
- ubp3: ubp3delta (deletion, microscopy) PMID:20473289; ubp3delta (deletion, microscopy) PMID:23697806
- SPOM_SPAC4G8.08: mrs4delta (deletion, microscopy) PMID:20473289; mrs4delta (deletion, microscopy) PMID:23697806
- plc1: plc1delta (deletion, microscopy) PMID:20473289; plc1delta (deletion, microscopy) PMID:23697806; plc1delta (deletion, cell growth assay) PMID:7732727
- ght7: ght7delta (deletion, microscopy) PMID:20473289; ght7delta (deletion, microscopy) PMID:23697806
- coq10: coq10delta (deletion, microscopy) PMID:20473289; coq10delta (deletion, microscopy) PMID:23697806
- gto2: gto2delta (deletion, microscopy) PMID:20473289; gto2delta (deletion, microscopy) PMID:23697806
- psd3 (phosphatidylserine decarboxylase Psd3): psd3delta (deletion, microscopy) PMID:20473289; psd3delta (deletion, microscopy) PMID:23697806
- ies2: ies2delta (deletion, microscopy) PMID:20473289; ies2delta (deletion, microscopy) PMID:23697806
- ski3: ski3delta (deletion, microscopy) PMID:20473289; ski3delta (deletion, microscopy) PMID:23697806
- rad24: rad24delta (deletion, microscopy) PMID:20473289; rad24delta (deletion, microscopy) PMID:23697806; rad24delta (deletion, cell growth assay) PMID:10788621; 3 more
- tfx1: tfx1delta (deletion, microscopy) PMID:20473289; tfx1delta (deletion, microscopy) PMID:23697806; tfx1delta (deletion, cell growth assay) PMID:12618370; 1 more
- iws1: iws1delta (deletion, microscopy) PMID:20473289; iws1delta (deletion, microscopy) PMID:23697806
- hpz2: hpz2delta (deletion, microscopy) PMID:20473289; hpz2delta (deletion, microscopy) PMID:23697806
- sum2: sum2delta (deletion, microscopy) PMID:23697806
- ptl1: ptl1delta (deletion, microscopy) PMID:20473289; ptl1delta (deletion, microscopy) PMID:23697806; ptl1delta (deletion, cell growth assay) PMID:22592553
- pdb1: pdb1delta (deletion, microscopy) PMID:20473289; pdb1delta (deletion, microscopy) PMID:23697806
- dbl7: dbl7delta (deletion, microscopy) PMID:20473289; dbl7delta (deletion, microscopy) PMID:23697806
- hua1: hua1delta (deletion, microscopy) PMID:20473289; hua1delta (deletion, microscopy) PMID:23697806
- htr11: htr11delta (deletion, microscopy) PMID:20473289; htr11delta (deletion, microscopy) PMID:23697806; htr11delta (deletion, cell growth assay) PMID:12618370
- hem14: hem14delta (deletion, microscopy) PMID:20473289; hem14delta (deletion, microscopy) PMID:23697806
- rrp16 (rRNA processing protein Rrp16): rrp16delta (deletion, microscopy) PMID:20473289; rrp16delta (deletion, microscopy) PMID:23697806
- SPOM_SPAC4C5.03: SPAC4C5.03delta (deletion, microscopy) PMID:20473289; SPAC4C5.03delta (deletion, microscopy) PMID:23697806
- ssp1: ssp1-068 (unknown, Not assayed or wild type, cell growth assay) PMID:7628434; ssp1delta (deletion, microscopy) PMID:20473289; ssp1delta (deletion, microscopy) PMID:23697806; 1 more
- mug73: mug73delta (deletion, microscopy) PMID:20473289; mug73delta (deletion, microscopy) PMID:23697806
- ssp2: ssp2delta (deletion, microscopy) PMID:20473289; ssp2delta (deletion, microscopy) PMID:23697806
- dps1: dps1delta (deletion, microscopy) PMID:20473289; dps1delta (deletion, microscopy) PMID:23697806; dps1delta (deletion, cell growth assay) PMID:9133618; 2 more
- ies6: ies6delta (deletion, microscopy) PMID:20473289; ies6delta (deletion, microscopy) PMID:23697806
- str1: str1delta (deletion, microscopy) PMID:20473289; str1delta (deletion, microscopy) PMID:23697806
- SPOM_SPAC4A8.02C: SPAC4A8.02cdelta (deletion, microscopy) PMID:20473289; SPAC4A8.02cdelta (deletion, microscopy) PMID:23697806
- csn5: csn5delta (deletion, microscopy) PMID:20473289; csn5delta (deletion, microscopy) PMID:23697806
- SPOM_SPBP4H10.16C: SPBP4H10.16cdelta (deletion, microscopy) PMID:20473289; SPBP4H10.16cdelta (deletion, microscopy) PMID:23697806
- SPOM_SPAC23G3.05C: rax1delta (deletion, microscopy) PMID:20473289; rax1delta (deletion, microscopy) PMID:23697806
- sqs1 (G-patch and R3H domain-containing protein): sqs1delta (deletion, microscopy) PMID:20473289; sqs1delta (deletion, microscopy) PMID:23697806
- pdp3 (PWWP domain-containing protein): pdp3delta (deletion, microscopy) PMID:20473289; pdp3delta (deletion, microscopy) PMID:23697806
- SPOM_SPBC36.02C: SPBC36.02cdelta (deletion, microscopy) PMID:20473289; SPBC36.02cdelta (deletion, microscopy) PMID:23697806
- oms1: oms1delta (deletion, microscopy) PMID:20473289; oms1delta (deletion, microscopy) PMID:23697806
- rev3: rev3delta (deletion, microscopy) PMID:20473289; rev3delta (deletion, microscopy) PMID:23697806
- mug33: mug33delta (deletion, microscopy) PMID:20473289; mug33delta (deletion, microscopy) PMID:23697806
- rad50: rad50delta (deletion, microscopy) PMID:20473289; rad50delta (deletion, microscopy) PMID:23697806
- wdr44: wdr44delta (deletion, microscopy) PMID:20473289; wdr44delta (deletion, microscopy) PMID:23697806
- ypa2: ypa2delta (deletion, microscopy) PMID:20473289; ypa2delta (deletion, microscopy) PMID:23697806
- mus7: mus7delta (deletion, microscopy) PMID:17660542; mus7delta (deletion, microscopy) PMID:20473289; mus7delta (deletion, microscopy) PMID:23697806
- coq5: coq5delta (deletion, microscopy) PMID:20473289; coq5delta (deletion, microscopy) PMID:23697806; coq5delta (deletion, cell growth assay) PMID:24911838
- qcr6: qcr6delta (deletion, microscopy) PMID:20473289; qcr6delta (deletion, microscopy) PMID:23697806
- SPOM_SPBC776.06C: SPBC776.06cdelta (deletion, microscopy) PMID:20473289; SPBC776.06cdelta (deletion, microscopy) PMID:23697806
- swi6: swi6delta (deletion, microscopy) PMID:20473289; swi6delta (deletion, microscopy) PMID:23697806; swi6delta (deletion, cell growth assay) PMID:8200530
- cmt1 (catechol O-methyltransferase 1): cmt1delta (deletion, microscopy) PMID:20473289; cmt1delta (deletion, microscopy) PMID:23697806
- lem2: lem2delta (deletion, microscopy) PMID:20473289; lem2delta (deletion, microscopy) PMID:23697806; lem2delta (deletion, cell growth assay) PMID:22540024
- elp4: elp4delta (deletion, microscopy) PMID:20473289; elp4delta (deletion, microscopy) PMID:23697806
- ccs1: ccs1delta (deletion, microscopy) PMID:20473289; ccs1delta (deletion, microscopy) PMID:23697806
- aly1: aly1delta (deletion, microscopy) PMID:20473289; aly1delta (deletion, microscopy) PMID:23697806
- pin1: pin1delta (deletion, microscopy) PMID:20473289; pin1delta (deletion, microscopy) PMID:23697806
- psg2: psg2delta (deletion, microscopy) PMID:20473289; psg2delta (deletion, microscopy) PMID:23697806
- cyt1: cyt1delta (deletion, microscopy) PMID:20473289; cyt1delta (deletion, microscopy) PMID:23697806
- SPOM_SPAPB17E12.14C: SPAPB17E12.14cdelta (deletion, microscopy) PMID:20473289; SPAPB17E12.14cdelta (deletion, microscopy) PMID:23697806
- ash2 (Set1C complex and Lid2 complex subunit Ash2-trithorax family): ash2delta (deletion, microscopy) PMID:20473289; ash2delta (deletion, microscopy) PMID:23697806
- rpa49: rpa49-deltaC18 (partial_amino_acid_deletion, Not assayed or wild type, cell growth assay) PMID:12893961; rpa51delta::ura4+ (disruption, Not assayed or wild type, cell growth assay) PMID:12893961; rpa49-deltaN137 (partial_amino_acid_deletion, Not assayed or wild type, cell growth assay) PMID:12893961
- los1: los1delta (deletion, microscopy) PMID:20473289; los1delta (deletion, microscopy) PMID:23697806
- SPOM_SPAC23C11.06C: SPAC23C11.06cdelta (deletion, microscopy) PMID:20473289; SPAC23C11.06cdelta (deletion, microscopy) PMID:23697806
- qcr10: qcr10delta (deletion, microscopy) PMID:20473289; qcr10delta (deletion, microscopy) PMID:23697806
- dug1: dug1delta (deletion, microscopy) PMID:20473289; dug1delta (deletion, microscopy) PMID:23697806
- tms1: tms1delta (deletion, microscopy) PMID:20473289; tms1delta (deletion, microscopy) PMID:23697806
- ypt71: ypt71delta (deletion, microscopy) PMID:20473289; ypt71delta (deletion, microscopy) PMID:23697806
- SPOM_SPBP4H10.14C: SPBP4H10.14cdelta (deletion, microscopy) PMID:20473289; SPBP4H10.14cdelta (deletion, microscopy) PMID:23697806
- rps1901: rps1901delta (deletion, microscopy) PMID:20473289; rps1901delta (deletion, microscopy) PMID:23697806
- ppa3: ppa3delta (deletion, microscopy) PMID:20473289; ppa3delta (deletion, microscopy) PMID:23697806; ppa3-D82N (amino_acid_mutation, Not assayed or wild type, microscopy) PMID:38865179
- ade2: ade2delta (deletion, microscopy) PMID:20473289; ade2delta (deletion, microscopy) PMID:23697806
- ade10: ade10delta (deletion, microscopy) PMID:20473289; ade10delta (deletion, microscopy) PMID:23697806
- ppx1: ppx1delta (deletion, microscopy) PMID:20473289; ppx1delta (deletion, microscopy) PMID:23697806
- rav1: rav1delta (deletion, microscopy) PMID:20473289; rav1delta (deletion, microscopy) PMID:23697806
- gpd3: gpd3delta (deletion, microscopy) PMID:20473289; gpd3delta (deletion, microscopy) PMID:23697806; gpd3delta (deletion, cell growth assay) PMID:36174923
- ppp16: ppp16delta (deletion, microscopy) PMID:20473289; ppp16delta (deletion, microscopy) PMID:23697806
- edc3: edc3delta (deletion, microscopy) PMID:20473289; edc3delta (deletion, microscopy) PMID:23697806
- mcm7: mcm7-KR (amino_acid_mutation, Not assayed or wild type, cell growth assay) PMID:11973289; mcm7-TA (amino_acid_mutation, Not assayed or wild type, cell growth assay) PMID:11973289
- puf3: puf3delta (deletion, microscopy) PMID:20473289; puf3delta (deletion, microscopy) PMID:23697806
- nup132: nup132delta (deletion, microscopy) PMID:20473289; nup132delta (deletion, microscopy) PMID:23697806; nup132delta (deletion, cell growth assay) PMID:15116432
- dpp1: dpp1delta (deletion, microscopy) PMID:20473289; dpp1delta (deletion, microscopy) PMID:23697806
- pus3: pus3delta (deletion, microscopy) PMID:20473289; pus3delta (deletion, microscopy) PMID:23697806
- dom34: dom34delta (deletion, microscopy) PMID:20473289; dom34delta (deletion, microscopy) PMID:23697806
- wwm1: wwm1delta (deletion, microscopy) PMID:20473289; wwm1delta (deletion, microscopy) PMID:23697806
- tbc13: tbc13delta (deletion, microscopy) PMID:20473289; tbc13delta (deletion, microscopy) PMID:23697806
- pcr1: pcr1delta (deletion, microscopy) PMID:20473289; pcr1delta (deletion, microscopy) PMID:23697806; pcr1delta (deletion, cell growth assay) PMID:15797925; 1 more
- csn3: csn3delta (deletion, microscopy) PMID:20473289; csn3delta (deletion, microscopy) PMID:23697806
- tma20: tma20delta (deletion, microscopy) PMID:20473289; tma20delta (deletion, microscopy) PMID:23697806
- mba1: mba1delta (deletion, microscopy) PMID:20473289; mba1delta (deletion, microscopy) PMID:23697806
- cnb1: cnb1delta (deletion, microscopy) PMID:20473289; cnb1delta (deletion, microscopy) PMID:23697806
- but2: but2delta (deletion, microscopy) PMID:20473289; but2delta (deletion, microscopy) PMID:23697806
- pik1: pik1-11 (amino_acid_mutation, Not assayed or wild type, microscopy) PMID:37815455
- SPOM_SPBC1861.05 (carbohydrate kinase): SPBC1861.05delta (deletion, microscopy) PMID:20473289; SPBC1861.05delta (deletion, microscopy) PMID:23697806
- apc14: apc14delta (deletion, microscopy) PMID:20473289; apc14delta (deletion, microscopy) PMID:23697806; apc14delta (deletion, cell growth assay) PMID:12477395
- ure7: ure7delta (deletion, microscopy) PMID:20473289; ure7delta (deletion, microscopy) PMID:23697806
- tea1: tea1-1 (unknown, Not assayed or wild type, cell growth assay) PMID:8187760; tea1delta (deletion, microscopy) PMID:20473289; tea1delta (deletion, microscopy) PMID:23697806; 1 more
- cbc3: cbc3delta (deletion, microscopy) PMID:20473289
- msh6: msh6delta (deletion, microscopy) PMID:20473289; msh6delta (deletion, microscopy) PMID:23697806
- cxr1: cxr1delta (deletion, microscopy) PMID:20473289; cxr1delta (deletion, microscopy) PMID:23697806
- SPOM_SPCC569.04: SPCC569.04delta (deletion, microscopy) PMID:20473289; SPCC569.04delta (deletion, microscopy) PMID:23697806
- inp2: inp2delta (deletion, microscopy) PMID:20473289; inp2delta (deletion, microscopy) PMID:23697806
- ade3: ade3delta (deletion, microscopy) PMID:20473289; ade3delta (deletion, microscopy) PMID:23697806
- SPOM_SPAC652.01: SPAC652.01delta (deletion, microscopy) PMID:20473289; SPAC652.01delta (deletion, microscopy) PMID:23697806
- coq7 (ubiquinone biosynthesis protein Coq7): coq7delta (deletion, microscopy) PMID:20473289; coq7delta (deletion, microscopy) PMID:23697806; coq7delta (deletion, cell growth assay) PMID:18808426; 1 more
- cld1: SPAC6G10.03cdelta (deletion, microscopy) PMID:20473289; SPAC6G10.03cdelta (deletion, microscopy) PMID:23697806
- pfl3: pfl3delta (deletion, microscopy) PMID:20473289; pfl3delta (deletion, microscopy) PMID:23697806
- agp3: agp3delta (deletion, microscopy) PMID:20473289; agp3delta (deletion, microscopy) PMID:23697806
- SPOM_SPAC1687.21: SPAC1687.21delta (deletion, microscopy) PMID:20473289; SPAC1687.21delta (deletion, microscopy) PMID:23697806
- SPOM_SPBC1271.10C: SPBC1271.10cdelta (deletion, microscopy) PMID:20473289; SPBC1271.10cdelta (deletion, microscopy) PMID:23697806; SPBC1271.10cdelta (deletion, cell growth assay) PMID:12618370
- ngl1 (peptide N-glycanase): ngl1delta (deletion, microscopy) PMID:20473289; ngl1delta (deletion, microscopy) PMID:23697806
- adh4 (alcohol dehydrogenase Adh4): adh4delta (deletion, microscopy) PMID:20473289; adh4delta (deletion, microscopy) PMID:23697806
- coq3: coq3delta (deletion, microscopy) PMID:20473289; coq3delta (deletion, microscopy) PMID:23697806; coq3delta (deletion, cell growth assay) PMID:24911838
- dma1: dma1delta (deletion, microscopy) PMID:20473289; dma1delta (deletion, microscopy) PMID:23697806; dma1::ura4+ (disruption, Not assayed or wild type, cell growth assay) PMID:8978687
- pro1: pro1delta (deletion, microscopy) PMID:20473289; pro1delta (deletion, microscopy) PMID:23697806; pro1-1 (amino_acid_mutation, microscopy) PMID:11864600
- sea3: sea3delta (deletion, microscopy) PMID:20473289; sea3delta (deletion, microscopy) PMID:23697806
- pfl4: pfl4delta (deletion, microscopy) PMID:20473289; pfl4delta (deletion, microscopy) PMID:23697806
- sog2: sog2-delta1 (partial_amino_acid_deletion, Not assayed or wild type, cell growth assay) PMID:23649273
- SPOM_SPAC20G8.02: SPAC20G8.02delta (deletion, microscopy) PMID:20473289; SPAC20G8.02delta (deletion, microscopy) PMID:23697806
- rec11: rec11delta (deletion, microscopy) PMID:20473289; rec11delta (deletion, microscopy) PMID:23697806
- ubc16: pex4delta (deletion, microscopy) PMID:20473289; pex4delta (deletion, microscopy) PMID:23697806
- mam1 (M-factor transmembrane transporter Mam1): mam1delta (deletion, microscopy) PMID:20473289; mam1delta (deletion, microscopy) PMID:23697806; mam1delta (deletion, cell growth assay) PMID:16849797; 1 more
- tip1: tip1delta (deletion, microscopy) PMID:20473289; tip1delta (deletion, microscopy) PMID:23697806
- rpl401: rpl401delta (deletion, microscopy) PMID:20473289; rpl401delta (deletion, microscopy) PMID:23697806
- SPOM_SPCC1919.07 (uncharacterized protein): SPCC1919.07delta (deletion, microscopy) PMID:20473289; SPCC1919.07delta (deletion, microscopy) PMID:23697806
- say1: say1delta (deletion, microscopy) PMID:20473289; say1delta (deletion, microscopy) PMID:23697806
- tsf1 (translation elongation factor EF-Ts Tsf1): tsf1-asd5 (nucleotide_insertion, Not assayed or wild type, cell growth assay) PMID:15695360; tsf1delta (deletion, microscopy) PMID:20473289; tsf1delta (deletion, microscopy) PMID:23697806
- but1 (thioredoxin family protein But1): but1delta (deletion, microscopy) PMID:20473289; but1delta (deletion, microscopy) PMID:23697806
- atp25: atp25delta (deletion, microscopy) PMID:20473289; atp25delta (deletion, microscopy) PMID:23697806
- res1 (MBF transcription factor complex subunit Res1): res1-1-192 (partial_amino_acid_deletion, Overexpression, cell growth assay) PMID:7739540; res1-E56K (amino_acid_mutation, Not assayed or wild type, cell growth assay) PMID:7916653
- poz1 (protein Poz1): poz1delta (deletion, microscopy) PMID:20473289; poz1delta (deletion, microscopy) PMID:23697806
- rmn1: rmn1delta (deletion, microscopy) PMID:20473289; rmn1delta (deletion, microscopy) PMID:23697806; rmn1delta (deletion, cell growth assay) PMID:12618370
- get2: get2delta (deletion, microscopy) PMID:20473289; get2delta (deletion, microscopy) PMID:23697806
- opt3: opt3delta (deletion, microscopy) PMID:20473289; opt3delta (deletion, microscopy) PMID:23697806
- wos2: wos2delta (deletion, microscopy) PMID:20473289; wos2delta (deletion, microscopy) PMID:23697806; wos2delta (deletion, cell growth assay) PMID:10581266
- hhf3: hhf3delta (deletion, microscopy) PMID:20473289; hhf3delta (deletion, microscopy) PMID:23697806
- plb2: plb2delta (deletion, microscopy) PMID:20473289; plb2delta (deletion, cell growth assay) PMID:20519959; plb2delta (deletion, microscopy) PMID:23697806
- hsp20 (Hsp20 family protein): hsp20delta (deletion, microscopy) PMID:20473289; hsp20delta (deletion, microscopy) PMID:23697806
- SPOM_SPCC622.01C (uncharacterized protein): SPCC622.01cdelta (deletion, microscopy) PMID:20473289; SPCC622.01cdelta (deletion, microscopy) PMID:23697806
- SPOM_SPBC887.17: SPBC887.17delta (deletion, microscopy) PMID:20473289; SPBC887.17delta (deletion, microscopy) PMID:23697806; SPBC887.17delta (deletion, cell growth assay) PMID:15797925
- gef1: gef1delta (deletion, microscopy) PMID:20473289; gef1delta (deletion, microscopy) PMID:23697806
- meu22: meu22delta (deletion, microscopy) PMID:20473289; meu22delta (deletion, microscopy) PMID:23697806
- mde6: mde6delta (deletion, microscopy) PMID:20473289; mde6delta (deletion, microscopy) PMID:23697806; mde6delta (deletion, cell growth assay) PMID:12618370
- rga5: rga5delta (deletion, microscopy) PMID:20473289; rga5delta (deletion, microscopy) PMID:23697806; rga5delta (deletion, cell growth assay) PMID:11737264
- ear1: ear1delta (deletion, microscopy) PMID:20473289; ear1delta (deletion, microscopy) PMID:23697806
- pcn1: pcn1-29 (amino_acid_mutation, Not assayed or wild type, cell growth assay) PMID:10449724; pcn1-30 (amino_acid_mutation, Not assayed or wild type, cell growth assay) PMID:10449724
- dop1: dop1delta (deletion, microscopy) PMID:20473289; dop1delta (deletion, microscopy) PMID:23697806
- meu15: meu15delta (deletion, microscopy) PMID:23697806
- rec14: rec14delta (deletion, microscopy) PMID:20473289; rec14delta (deletion, microscopy) PMID:23697806
- sua1: sua1delta (deletion, microscopy) PMID:20473289; sua1delta (deletion, microscopy) PMID:23697806
- byr1: byr1delta (deletion, microscopy) PMID:20473289; byr1delta (deletion, microscopy) PMID:23697806
- erm2: erm2delta (deletion, microscopy) PMID:20473289; erm2delta (deletion, microscopy) PMID:23697806
- cys12: cys12delta (deletion, microscopy) PMID:20473289; cys12delta (deletion, microscopy) PMID:23697806
- csc4: csc4delta (deletion, microscopy) PMID:20473289; csc4delta (deletion, microscopy) PMID:23697806
- SPOM_SPBPB10D8.02C: SPBPB10D8.02cdelta (deletion, microscopy) PMID:20473289; SPBPB10D8.02cdelta (deletion, microscopy) PMID:23697806
- xrc4: xrc4delta (deletion, microscopy) PMID:20473289; xrc4delta (deletion, microscopy) PMID:23697806
- vps55: vps55delta (deletion, microscopy) PMID:20473289; vps55delta (deletion, microscopy) PMID:23697806
- eng2: eng2delta (deletion, microscopy) PMID:20473289; eng2delta (deletion, microscopy) PMID:23697806
- swc5: swc5delta (deletion, microscopy) PMID:20473289; swc5delta (deletion, microscopy) PMID:23697806
- SPOM_SPBP4H10.18C: SPBP4H10.18cdelta (deletion, microscopy) PMID:20473289; SPBP4H10.18cdelta (deletion, microscopy) PMID:23697806
- rsc4 (RSC complex bromodomain subunit Rsc4): rsc4delta (deletion, microscopy) PMID:20473289; rsc4delta (deletion, microscopy) PMID:23697806; rsc4delta (deletion, microscopy) PMID:7565614
- rps1902: rps1902delta (deletion, microscopy) PMID:20473289; rps1902delta (deletion, microscopy) PMID:23697806; rps1902delta (deletion, cell growth assay) PMID:12618370
- uaf2: uaf2-KK195AA (amino_acid_mutation, Not assayed or wild type, cell growth assay) PMID:15121844; uaf2-RE145AA (amino_acid_mutation, Not assayed or wild type, cell growth assay) PMID:15121844; uaf2-H37A (amino_acid_mutation, Not assayed or wild type, cell growth assay) PMID:15121844; 19 more
- scp1: scp1delta (deletion, microscopy) PMID:20473289; scp1delta (deletion, microscopy) PMID:23697806
- rpl35A02: rpl35A02delta (deletion, microscopy) PMID:20473289; rpl35A02delta (deletion, microscopy) PMID:23697806
- osh42: osh42delta (deletion, microscopy) PMID:20473289; osh42delta (deletion, microscopy) PMID:23697806; osh42delta (deletion, cell growth assay) PMID:12618370
- rpt2: mts2-1 (unknown, Not assayed or wild type, cell growth assay) PMID:12615927
- SPOM_SPCC965.13: SPCC965.13delta (deletion, microscopy) PMID:20473289; SPCC965.13delta (deletion, microscopy) PMID:23697806
- pmt1: pmt1delta (deletion, microscopy) PMID:20473289; pmt1delta (deletion, microscopy) PMID:23697806
- hip3: hip3delta (deletion, microscopy) PMID:20473289; hip3delta (deletion, microscopy) PMID:23697806
- erg4: erg4delta (deletion, microscopy) PMID:20473289; erg4delta (deletion, microscopy) PMID:23697806; erg4delta (deletion, cell growth assay) PMID:23145048; 1 more
- cig1: cig1delta (deletion, microscopy) PMID:20473289; cig1delta (deletion, microscopy) PMID:23697806
- rog1: rog1delta (deletion, microscopy) PMID:20473289; rog1delta (deletion, microscopy) PMID:23697806
- gar2 (nucleolin): gar2delta (deletion, microscopy) PMID:20473289; gar2delta (deletion, microscopy) PMID:23697806
- dis2: dis2delta (deletion, microscopy) PMID:20473289; dis2delta (deletion, microscopy) PMID:23697806; dis2delta::ura4+ (disruption, Null, cell growth assay) PMID:2544292
- pgr1: pgr1+ (wild_type, Knockdown, cell growth assay) PMID:16950927
- pex14: pex14delta (deletion, microscopy) PMID:20473289; pex14delta (deletion, microscopy) PMID:23697806
- SPOM_SPAC1782.12C: SPAC1782.12cdelta (deletion, microscopy) PMID:20473289; SPAC1782.12cdelta (deletion, microscopy) PMID:23697806
- mam3: mam3delta (deletion, microscopy) PMID:20473289; mam3delta (deletion, microscopy) PMID:23697806; mam3delta (deletion, cell growth assay) PMID:16615890
- ckb1: ckb1delta (deletion, microscopy) PMID:20473289; ckb1delta (deletion, microscopy) PMID:23697806
- myp2: myp2delta (deletion, microscopy) PMID:20473289; myp2delta (deletion, microscopy) PMID:23697806; myo3::ura4+ (disruption, Not assayed or wild type, cell growth assay) PMID:9459302
- imp2: imp2::ura4 (disruption, Not assayed or wild type, cell growth assay) PMID:9786952; imp2delta (deletion, microscopy) PMID:20473289; imp2delta (deletion, microscopy) PMID:23697806; 1 more
- SPOM_SPBC1773.13: SPBC1773.13delta (deletion, microscopy) PMID:20473289; SPBC1773.13delta (deletion, microscopy) PMID:23697806
- mix23: mix23delta (deletion, microscopy) PMID:20473289; mix23delta (deletion, microscopy) PMID:23697806
- SPOM_SPBC543.02C: SPBC543.02cdelta (deletion, microscopy) PMID:20473289; SPBC543.02cdelta (deletion, microscopy) PMID:23697806; SPBC543.02cdelta (deletion, cell growth assay) PMID:15797925
- alp16: alp16delta (deletion, microscopy) PMID:20473289; alp16delta (deletion, microscopy) PMID:23697806; alp16delta (deletion, cell growth assay) PMID:12134075
- erp2: erp2delta (deletion, microscopy) PMID:20473289; erp2delta (deletion, microscopy) PMID:23697806
- pex12: pex12delta (deletion, microscopy) PMID:20473289; pex12delta (deletion, microscopy) PMID:23697806
- SPOM_SPAPB24D3.08C (NADP-dependent oxidoreductase): SPAPB24D3.08cdelta (deletion, microscopy) PMID:20473289; SPAPB24D3.08cdelta (deletion, microscopy) PMID:23697806
- vtc2 (polyphosphate synthetase): vtc2delta (deletion, microscopy) PMID:20473289; vtc2delta (deletion, microscopy) PMID:23697806
- rpl2301 (60S ribosomal protein L23): rpl2301delta (deletion, microscopy) PMID:23697806
- msh1: msh1delta (deletion, microscopy) PMID:20473289; msh1delta (deletion, microscopy) PMID:23697806
- rps902: rps902delta (deletion, microscopy) PMID:20473289; rps902delta (deletion, microscopy) PMID:23697806
- cdc23 (MCM-associated protein Mcm10): cdc23-ND1 (partial_amino_acid_deletion, Not assayed or wild type, cell growth assay) PMID:12604790; cdc23-CD1 (partial_amino_acid_deletion, Not assayed or wild type, cell growth assay) PMID:12604790; cdc23-D9 (partial_amino_acid_deletion, Not assayed or wild type, cell growth assay) PMID:12604790; 2 more
- mnr2: mnr2delta (deletion, microscopy) PMID:20473289; mnr2delta (deletion, microscopy) PMID:23697806
- nem2 (protein phosphatase regulator Nem2): nem2delta (deletion, microscopy) PMID:20473289; nem2delta (deletion, microscopy) PMID:23697806; nem2delta (deletion, cell growth assay) PMID:12618370
- atg38: atg38delta (deletion, microscopy) PMID:20473289; atg38delta (deletion, microscopy) PMID:23697806
- pan1 (actin cortical patch component protein PanI): pan1delta (deletion, microscopy) PMID:20473289; pan1delta (deletion, microscopy) PMID:23697806
- duf89: duf89delta (deletion, microscopy) PMID:20473289; duf89delta (deletion, microscopy) PMID:23697806
- cuf2: cuf2delta (deletion, microscopy) PMID:20473289; cuf2delta (deletion, microscopy) PMID:23697806
- trm82: trm82delta (deletion, microscopy) PMID:20473289; trm82delta (deletion, microscopy) PMID:23697806
- noc3: noc3-IIPGY-271-AAAAA (amino_acid_mutation, Not assayed or wild type, cell growth assay) PMID:18606828
- ogm2 (protein O-mannosyltransferase Ogm2): ogm2delta (deletion, microscopy) PMID:20473289; ogm2delta (deletion, microscopy) PMID:23697806
- SPOM_SPAC23D3.17: SPAC23D3.17delta (deletion, cell growth assay) PMID:27168121
- hmg1: hmg1-1 (partial_amino_acid_deletion, Not assayed or wild type, cell growth assay) PMID:19486165; hmg1-1 (partial_amino_acid_deletion, Not assayed or wild type, cell growth assay) PMID:23145048; hmg1delta (deletion, cell growth assay) PMID:8896278
- SPOM_SPBC18E5.10: SPBC18E5.10delta (deletion, microscopy) PMID:20473289; SPBC18E5.10delta (deletion, microscopy) PMID:23697806
- gld1: gld1delta (deletion, microscopy) PMID:20473289; gld1delta (deletion, microscopy) PMID:23697806
- kap114: kap114delta (deletion, microscopy) PMID:20473289; kap114delta (deletion, microscopy) PMID:23697806; kap114delta (deletion, cell growth assay) PMID:15116432
- SPOM_SPBC24C6.09C: SPBC24C6.09cdelta (deletion, microscopy) PMID:20473289; SPBC24C6.09cdelta (deletion, microscopy) PMID:23697806
- isp5: isp5delta (deletion, microscopy) PMID:20473289; isp5delta (deletion, microscopy) PMID:23697806; isp5delta (deletion, cell growth assay) PMID:7954893
- qcr2: qcr2delta (deletion, microscopy) PMID:20473289; qcr2delta (deletion, microscopy) PMID:23697806
- twf1 (twinfilin): twf1delta (deletion, microscopy) PMID:20473289; twf1delta (deletion, microscopy) PMID:23697806; twf1delta (deletion, cell growth assay) PMID:26575035
- SPOM_SPAC11D3.03C: SPAC11D3.03cdelta (deletion, microscopy) PMID:20473289; SPAC11D3.03cdelta (deletion, microscopy) PMID:23697806
- swi1: swi1delta (deletion, microscopy) PMID:20473289; swi1delta (deletion, microscopy) PMID:23697806
- fis1: fis1delta (deletion, microscopy) PMID:20473289; fis1delta (deletion, microscopy) PMID:23697806
- SPOM_SPBPB10D8.01: SPBPB10D8.01delta (deletion, microscopy) PMID:20473289; SPBPB10D8.01delta (deletion, microscopy) PMID:23697806
- SPOM_SPAC1039.02: efn2delta (deletion, microscopy) PMID:20473289; efn2delta (deletion, microscopy) PMID:23697806
- naa20: naa20delta (deletion, microscopy) PMID:20473289; naa20delta (deletion, microscopy) PMID:23697806
- rlp1: rlp1delta (deletion, microscopy) PMID:20473289; rlp1delta (deletion, microscopy) PMID:23697806; rlp1delta (deletion, cell growth assay) PMID:12618370
- cfh1: cfh1delta (deletion, microscopy) PMID:20473289; cfh1delta (deletion, microscopy) PMID:23697806
- dsk2: dsk2delta (deletion, microscopy) PMID:20473289; dsk2delta (deletion, microscopy) PMID:23697806; dsk2delta (deletion, cell growth assay) PMID:9601094
- vps20: vps20delta (deletion, microscopy) PMID:20473289; vps20delta (deletion, microscopy) PMID:23697806
- pan6: pan6delta (deletion, microscopy) PMID:20473289; pan6delta (deletion, microscopy) PMID:23697806
- SPOM_SPAC12G12.16C: SPAC12G12.16cdelta (deletion, microscopy) PMID:20473289; SPAC12G12.16cdelta (deletion, microscopy) PMID:23697806
